Pathway: maple syrup urine disease pathway
Species: Rattus norvegicus
Database: Rat Genome Database Pathway Ontology annotations
Description: An autosomal recessive condition resulting from alterations in branched-chain amino acid metabolic pathways. It has several forms and a range of phenotypes.
Identifier: PW:0001870
Synonyms: branched chain ketoaciduria pathway; dihydrolipoamide dehydrogenase deficiency pathway; ketoacidemia pathway
Parent terms: is a inborn error of amino acid metabolism pathway; is a inborn error of brain metabolic pathway
Evidence codes: ISO sequence orthology

Genes annotated directly: ISO from SMPDB (30):
- Dld (dihydrolipoamide dehydrogenase)
- Hmgcs2 (3-hydroxy-3-methylglutaryl-CoA synthase 2)
- Acads (acyl-CoA dehydrogenase short chain)
- Mccc2 (methylcrotonyl-CoA carboxylase subunit 2)
- Abat (4-aminobutyrate aminotransferase)
- Bckdhb (branched chain keto acid dehydrogenase E1 subunit beta)
- Hibch (3-hydroxyisobutyryl-CoA hydrolase)
- Acat1 (acetyl-CoA acetyltransferase 1)
- Bcat1 (branched chain amino acid transaminase 1)
- Mmut (methylmalonyl-CoA mutase)
- Hsd17b10 (hydroxysteroid (17-beta) dehydrogenase 10)
- Pccb (propionyl-CoA carboxylase subunit beta)
- Ivd (isovaleryl-CoA dehydrogenase)
- Pcca (propionyl-CoA carboxylase subunit alpha)
- Echs1 (enoyl-CoA hydratase, short chain 1)
- Auh (AU RNA binding methylglutaconyl-CoA hydratase)
- Oxct1 (3-oxoacid CoA transferase 1)
- Mccc1 (methylcrotonyl-CoA carboxylase subunit 1)
- Acaa2 (acetyl-CoA acyltransferase 2)
- Bckdha (branched chain keto acid dehydrogenase E1 subunit alpha)
- Dbt (dihydrolipoamide branched chain transacylase E2)
- Hmgcl (3-hydroxy-3-methylglutaryl-CoA lyase)
- Acadsb (acyl-CoA dehydrogenase, short/branched chain)
- Hibadh (3-hydroxyisobutyrate dehydrogenase)
- Aox1 (aldehyde oxidase 1)
- Aldh6a1 (aldehyde dehydrogenase 6 family, member A1)
- Aldh2 (aldehyde dehydrogenase 2 family member)
- Mcee (methylmalonyl CoA epimerase)
- Acadm (acyl-CoA dehydrogenase medium chain)
- Acad8 (acyl-CoA dehydrogenase family, member 8)
